Organism: Homo sapiens
Source: Harmonizome dataset InterPro Predicted Protein Domain Annotations
Set type: protein domain
Association: protein-protein domain associations by sequence similarity to domain signatures
Measurement: association by computational motif search

Genes (23):
- GABRA1 (gamma-aminobutyric acid type A receptor subunit alpha1)
- GABRA2 (gamma-aminobutyric acid type A receptor subunit alpha2)
- GABRA3 (gamma-aminobutyric acid type A receptor subunit alpha3)
- GABRA4 (gamma-aminobutyric acid type A receptor subunit alpha4)
- GABRA5 (gamma-aminobutyric acid type A receptor subunit alpha5)
- GABRA6 (gamma-aminobutyric acid type A receptor subunit alpha6)
- GABRB1 (gamma-aminobutyric acid type A receptor subunit beta1)
- GABRB2 (gamma-aminobutyric acid type A receptor subunit beta2)
- GABRB3 (gamma-aminobutyric acid type A receptor subunit beta3)
- GABRD (gamma-aminobutyric acid type A receptor subunit delta)
- GABRE (gamma-aminobutyric acid type A receptor subunit epsilon)
- GABRG1 (gamma-aminobutyric acid type A receptor subunit gamma1)
- GABRG2 (gamma-aminobutyric acid type A receptor subunit gamma2)
- GABRG3 (gamma-aminobutyric acid type A receptor subunit gamma3)
- GABRP (gamma-aminobutyric acid type A receptor subunit pi)
- GABRQ (gamma-aminobutyric acid type A receptor subunit theta)
- GABRR1 (gamma-aminobutyric acid type A receptor subunit rho1)
- GABRR2 (gamma-aminobutyric acid type A receptor subunit rho2)
- GABRR3 (gamma-aminobutyric acid type A receptor subunit rho3)
- GLRA1 (glycine receptor alpha 1)
- GLRA2 (glycine receptor alpha 2)
- GLRA3 (glycine receptor alpha 3)
- GLRA4 (glycine receptor alpha 4 (pseudogene))

Set: Gamma-aminobutyric acid A receptor/Glycine receptor alpha
Link: https://www.ebi.ac.uk/interpro/entry/IPR006028
